familial sleep-related hypermotor epilepsy
Homo sapiens, GenCC gene-disease validity submissions

Identifier: MONDO:0000030

Genes (3):
- CHRNA4 (cholinergic receptor nicotinic alpha 4 subunit): definitive (autosomal dominant, ClinGen) PMID:7550350 PMID:9175743
- CHRNA2 (cholinergic receptor nicotinic alpha 2 subunit): limited (autosomal dominant, ClinGen) PMID:16826524 PMID:25770198
- CHRNB2 (cholinergic receptor nicotinic beta 2 subunit): definitive (autosomal dominant, ClinGen) PMID:11062464 PMID:11104662
